phlebitis
Homo sapiens, Harmonizome dataset DISEASES Experimental Gene-Disease Association Evidence Scores

A vein disease that is characterized by inflammation of a vein. (Human Disease Ontology, DOID_864)

Set type: disease
Association: gene-disease associations by integrating evidence from experimental studies
Measurement: genetic association by data aggregation from genome-wide association and other genetic association studies

Genes (9):
- ABO (ABO, alpha 1-3-N-acetylgalactosaminyltransferase and alpha 1-3-galactosyltransferase)
- F5 (coagulation factor V)
- F11 (coagulation factor XI)
- FGG (fibrinogen gamma chain)
- NME7 (NME/NM23 family member 7)
- CNTN6 (contactin 6)
- OTUD7A (OTU deubiquitinase 7A)
- SUSD1 (sushi domain containing 1)
- SV2C (synaptic vesicle glycoprotein 2C)
